Organism: Mus musculus
Source: miEAA, GO Annotations indirect mature

microRNAs (51):
mmu-miR-1195 mmu-miR-344d-3p mmu-miR-362-5p mmu-miR-362-3p mmu-miR-466k mmu-miR-466a-3p mmu-miR-669j mmu-miR-1983 mmu-miR-1192 mmu-miR-466h-5p mmu-miR-297b-3p mmu-miR-466j mmu-miR-9-5p mmu-miR-669i mmu-miR-19b-3p mmu-miR-34b-5p mmu-miR-344e-3p mmu-miR-1b-5p mmu-miR-3089-5p mmu-miR-467g mmu-miR-136-5p mmu-miR-466n-5p mmu-miR-466m-3p mmu-miR-466i-5p mmu-miR-1188-5p
mmu-miR-329-3p mmu-miR-674-5p mmu-miR-466p-3p mmu-miR-466l-5p mmu-miR-3473c mmu-miR-448-3p mmu-miR-466m-5p mmu-miR-466l-3p mmu-miR-669f-3p mmu-miR-466c-3p mmu-miR-466b-3p mmu-miR-704 mmu-miR-410-3p mmu-miR-495-3p mmu-miR-669m-3p mmu-miR-669m-5p mmu-miR-466d-5p mmu-miR-466i-3p mmu-miR-466n-3p mmu-miR-139-5p mmu-miR-3473d mmu-miR-546 mmu-miR-466d-3p mmu-miR-412-3p mmu-miR-466e-3p
mmu-miR-466o-3p

microRNA set: AMP binding (GO:0016208)
